# F2 (coagulation factor II, thrombin)

Organism: Homo sapiens
Source: TransmiR v3, literature

Activated microRNAs (1):
- hsa-mir-222: PMID 19351827
